GO term: NAD-dependent protein lysine delactylase activity
Species: Macaca mulatta
Database: Gene Ontology annotations
Description: Catalysis of the reaction: H2O + N6-lactoyl-L-lysyl-[protein] + NAD = L-lysyl-[protein] + nicotinamide +2''-O-lactoyl-ADP-D-ribose, transfering a lactoyl group attached to a lysine residue in a protein to NAD.
Identifier: GO:0141208
Parent terms: is a NAD-dependent protein lysine deacetylase activity
Aspect: molecular function
Evidence codes: IEA electronic annotation

Genes annotated directly (2):
- SIRT1 (sirtuin 1): enables, IEA
- SIRT3 (sirtuin 3): enables, IEA
